Organism: Drosophila melanogaster
Source: FlyBase phenotype annotations (phenotypic class, or the anatomical structure affected)

Genes whose perturbation gives this phenotype (4):
- oc (ocelliless): oc<YM> PMID:1974035
- btd (buttonhead): btd<XG> PMID:8892232; btd<XG> PMID:7915837
- ss (spineless): ss<aSc> PMID:9449463; ss<a40aw> PMID:9449463
- ems (empty spiracles): ems<3> PMID:7915837

Further genes annotated to more specific terms (243):
18w, 8D2, Abd-B, ac, acj6, al, alc, amos, Amt, ana3, Antp, Antp::Scr, art, ash2, Asx, Ata, Atg1, ato, bab1, bab2, babo, Bacc, bdg, bowl, Bsb,
btv, C15, Cad99C, CadN, CAP, Cby, CCT4, Cep89, cg, CG42699, CG8004, Chi, ci, ck, cos, crm, croc, cry, csw, ct, CtBP, D, dally, dan, danr,
dare, dati, dco, DCX-EMAP, Delta, dfa, Diap1, Dipr, dlg1, Dll, dlt, Dnaaf4, Dnai2, dock, dpp, Dr, Drice, drl, Drl-2, Dronc, drpr, Dscam1, dsh, E2f1, Eb1,
ebi, Egfr, Eip93F, en, eor, esc, ex, exd, exu, ey, Eye, eys, f, fj, fng, frc, fru, fry, ft, futsch, fz, gig, GluClalpha, GlyRS, Gprk2,
Gug, ham, heca, hh, hpa, Hsp60C, hth, htl, hyd, Ir64a, Ir76b, Ir8a, Kap3, ke, ken, Klp64D, Klp68D, klu, kto, kug, l(2)gd1, lab, lace, LanA, lawc,
Lim1, lin, Lrrk, lush, lwr, lz, M(3)80, mam, mbmC, milt, mir-279, mirr, mor, msi, mTor, mud, mxc, N, nej, ninaG, nompA, nompC, Nrg, nub, obk,
oml, opa, Or47b, Or67d, Or83c, Orco, Osi23, ovo, pAbp, Pak, pan, pb, Pc, Pcl, Pdh, pdm3, Pen, Pex1, ph-p, pho, Pink1, Pino, pinta, Pka-C1, Plp,
pnr, por, Poxn, PRL-1, ptc, put, Rcd4, rdhB, Rh6, rn, rno, robo2, robo3, RpS10b, rst, Rw, santa-maria, sbb, sc, sca, Scm, Scr, scrib, Sema2b, sha,
shi, shot, skd, slo, smo, sn, Snmp1, so, sona, Spase12, ssh, sta, Stat92E, stout, su(f), Su(z)2, Sumo, sws, sxc, tefu, tfd, tgo, Thar, thic, tilB,
TkR99D, trc, Trf2, trp, trx, tsh, tup, twy, Ubr3, Ubx, usp, velo, vnd, vvl, wg, Wnt5, wtl, y

Phenotype: antennal segment
Segment anterior to the intercalary segment. In the adult it bears the antennae.
Identifier: FBbt:00000009
Parent terms: is a procephalic segment
Child terms with annotated genes: embryonic antennal segment (14); larval antennal segment (17); adult antennal segment (212); deutocerebrum (57); antennal sense organ (67)
